GO term: histidine-tRNA ligase activity
Species: Mus musculus
Database: Gene Ontology annotations
Description: Catalysis of the reaction: ATP + L-histidine + tRNA(His) = AMP + diphosphate + L-histidyl-tRNA(His).
Identifier: GO:0004821
Synonyms: histidyl-tRNA synthetase activity
Parent terms: is a aminoacyl-tRNA ligase activity
Aspect: molecular function
Evidence codes: IBA biological aspect of ancestor; IEA electronic annotation; ISO sequence orthology; ISS sequence or structural similarity

Genes annotated directly (2):
- Hars1 (histidyl-tRNA synthetase 1): enables, IEA; ISS; IBA; ISO
- Hars2 (histidyl-tRNA synthetase 2): enables, IEA; ISS; IBA; ISO
